# axial skeleton hypoplasia

Organism: Mus musculus
Source: Mouse Genome Informatics, Mammalian Phenotype annotations of single-gene genotypes

decrease in the number of normal cells in normal arrangement in the axial skeleton, typically resulting in decreased size

Genes whose perturbation gives this phenotype (4):
- Fgfrl1 (fibroblast growth factor receptor-like 1): Fgfrl1<tm1.1Ptew>/Fgfrl1<tm1.1Ptew> PMID:19383940
- Csgalnact1 (chondroitin sulfate N-acetylgalactosaminyltransferase 1): Csgalnact1<tm1.1Migar>/Csgalnact1<tm1.1Migar> PMID:20812917
- Bpnt2 (3'(2'), 5'-bisphosphate nucleotidase 2): Bpnt2<Gt(KST245)Byg>/Bpnt2<Gt(KST245)Byg> PMID:18539921; Bpnt2<Gt(RST634)Byg>/Bpnt2<Gt(RST634)Byg> PMID:18695242; Bpnt2<tm1.2Aros>/Bpnt2<tm1.2Aros> PMID:30865697
- Nkx3-2 (NK3 homeobox 2): Nkx3-2<tm1.1Tlu>/Nkx3-2<tm1.1Tlu> PMID:10572046; Nkx3-2<tm1Tlu>/Nkx3-2<tm1Tlu> PMID:10572046

Identifier: MP:0000071
Synonyms: hypoplastic axial skeleton
Parent terms: is a abnormal axial skeleton morphology
